PARAOXON
Homo sapiens, Probes & Drugs

Targets (16):
- ACHE (acetylcholinesterase (Yt blood group)): inhibitor; covalent; biochemical pActivity 8.0
- AXE: inhibitor; covalent
- BCHE (butyrylcholinesterase): biochemical pActivity 8.15
- CA1 (carbonic anhydrase 1): inhibitor; biochemical pActivity 6.47
- CA13 (carbonic anhydrase 13): biochemical pActivity 5.99
- CA2 (carbonic anhydrase 2): inhibitor; biochemical pActivity 7.23
- CNR1 (cannabinoid receptor 1): inhibitor; biochemical pActivity 5.92
- CUT1: inhibitor; covalent
- CUTA (cutA divalent cation tolerance homolog): inhibitor; covalent
- CXE1: inhibitor; covalent
- FAAH (fatty acid amide hydrolase): biochemical pActivity 5.75
- FBPC: inhibitor; covalent
- MGLL (monoglyceride lipase): biochemical pActivity 5.78
- PAFAH1B3 (platelet activating factor acetylhydrolase 1b catalytic subunit 3): inhibitor; covalent
- PLA2G7 (phospholipase A2 group VII): inhibitor; covalent
- ST0071: inhibitor; covalent
